MTREC complex
Mus musculus, Gene Ontology annotations

Protein complex formed by an RNA binding protein Red1, an RNA helicase Mtl1, Red5, Rmn1, Iss10/Pir1, and Ars2/Pir2. This complex is required for the recruitment of the nuclear exosome to Mmi1 nuclear focus. It is likely related to the human CBCN complex. This complex is also known as RNA silencing (NURS) complex.

Identifier: GO:1990477
Synonyms: Mtl1-Red1 core complex; NURS complex; PAXT complex
Parent terms: is a nuclear protein-containing complex
Aspect: cellular component
Evidence codes: ISO sequence orthology

Genes annotated directly (1):
- Zfc3h1 (zinc finger, C3H1-type containing): part of, ISO
